Gene set: positive regulation of peptidase activity (GO:0010952)
Species: Caenorhabditis elegans
Database: WormEnrichr library GO Biological Process 2018
Set type: genes annotated to a Gene Ontology biological process

Genes (14):
- C32B5.13 (Peptidase C1A papain C-terminal domain-containing protein)
- C32B5.7 (Peptidase C1A papain C-terminal domain-containing protein)
- cpl-1 (Cathepsin L-like)
- epi-1 (Laminin-like protein epi-1)
- K02E7.10 (Peptidase C1A papain C-terminal domain-containing protein)
- psme-3 (Proteasome activator PA28 C-terminal domain-containing protein;Proteasome activator complex subunit 3)
- R07E3.1 (Papain family cysteine protease;Pept_C1 domain-containing protein)
- R09F10.1 (Papain family cysteine protease)
- tag-329 (Cysteine proteinase)
- Y113G7B.15 (Pept_C1 domain-containing protein)
- Y51A2D.1 (Pept_C1 domain-containing protein)
- Y51A2D.8 (Cysteine proteinase)
- Y71H2AM.25 (Peptidase C1A papain C-terminal domain-containing protein)
- Y71H2AR.2 (Peptidase C1A papain C-terminal domain-containing protein)
